# one-carbon metabolic process

Organism: Gallus gallus
Source: Gene Ontology annotations
Aspect: biological process
Evidence codes: IBA biological aspect of ancestor; IEA electronic annotation

The chemical reactions and pathways involving the transfer of one-carbon units in various oxidation states.

Genes annotated directly (3):
- GNMT (glycine N-methyltransferase): involved in, IBA
- SHMT1 (serine hydroxymethyltransferase 1): involved in, IEA
- ALDH1L2 (aldehyde dehydrogenase 1 family member L2): involved in, IEA

Further genes annotated to more specific terms (7):
MTHFD1, MTHFD1L, MTHFD2, MTHFD2L, MTHFR, MTHFS, TYMS

Identifier: GO:0006730
Synonyms: one carbon metabolic process; one carbon metabolism; one-carbon metabolism; one-carbon transfer metabolic process; one-carbon transfer metabolism
Parent terms: is a small molecule metabolic process
Child terms with annotated genes: tetrahydrofolate interconversion (8)
